Organism: Homo sapiens
Source: ChIP-Atlas target genes
Method: ChIP-seq peaks within 5 kb of the transcription start site, averaged over public experiments; at most 1,000 genes are listed

Genes ranked by mean peak score (1000):
MTRNR2L2, MSH3, DHFR, MTRNR2L8, MTRNR2L1, SMPD3, LSP1, ITPRIP, CA11, QRICH1, SCRT2, IQSEC3, DUX4, GBA1, ATF6, S100A8, TBL1X, CABLES2, MTF2, SMARCD2, CHMP4B, GSN, LIN28A, OASL, POLG,
SLC39A1, HIKESHI, ERCC1, LRRC37A3, FBXL19, TRIB1, UCKL1, SNAP25, MARCHF4, LMNA, GPR158, DRAP1, C11orf68, GSPT1, CCDC92B, ZNF341, FEM1A, PPRC1, SH3GL3, PAFAH2, PGK1, YJU2B, ZNF76, ZNF609, NEBL,
NME1-NME2, NME1, PPP6R1, FGF1, TUT1, SLC25A45, RBBP5, KBTBD7, CLPB, ST3GAL2, BANP, TXNRD1, HTR5A, RAB37, NPAS4, FRG2C, FRMD8, ZNF3, SATB2, STK40, KANSL3, FER1L5, CALR3, C19orf44, STAT3,
RPS20, SPRED2, FRG2, HEXIM2, RGPD2, RGPD1, SSBP1, SEPTIN9, SCNM1, LYSMD1, XYLB, TMEM205, CCDC159, AP2S1, WDR74, TLE3, CALM1, PGAM1, TSNAXIP1, RANBP10, UNK, NUF2, GIP, LARP1, SGMS2,
SSBP2, IFRD2, DSTYK, CHGB, ZNF225, SLC39A3, POLR2J3, MED23, RAB3D, PHC2, BSN, TLE1, H3-3B, GNA12, TCEA2, NOP53, EIF3D, CRYM, CLTC, ARHGEF1, ZC3H6, MPV17, SIRT4, TNFRSF12A, THOC6,
HCFC1R1, RALGDS, CLU, DOT1L, PHF12, S100A2, SYP, RGS2, CPLX2, SNX17, EIF2B4, PRCC, TTI2, VIM, CALCOCO1, LPIN1, LRIG1, CLDN6, NR4A1, PEX3, ADAT2, SLC9D1, DCUN1D2, RNF121, LOC100133315,
SLC3A2, CCDC7, NFE2L2, TMEM107, ANKRD40, DNAJC6, USP3, AURKAIP1, PRKAG2, BOD1, TRIM55, RPS26, TMEM65, CAPN2, CCPG1, PIERCE2, SCAF1, RRAS, ARID3B, NBN, CCDC88A, GMFB, RCOR3, TEX46, NDUFS7,
BRWD1, TBX2, PPP1R12B, NUP107, DNAJC11, SUN1, SFXN5, ID2, KDM1A, STAT1, TRAPPC3, PCBP2, NANOS3, TMEM170A, TMEM115, TRIP4, FOXJ3, USP30, E2F6, DLGAP3, MAD2L1BP, NUDCD1, BNIP1, SCG2, SMAD3,
SSH1, ANK1, HNRNPH1, KMT2D, TIMM22, UPP1, CCDC146, TMEM101, GGA1, MRPL20, SF3A3, OSGIN2, PEMT, SRXN1, FRA10AC1, HSPA5, FBXO46, HPCA, LRP6, RPS7, TUBB3, AHCYL1, ZSCAN22, EEF1A1, DRG2,
APOLD1, SPAG9, C8orf58, DCP1A, RBM25, DPY19L4, CREM, WDPCP, MDH1, MAP3K14, GTPBP2, CD58, ANXA1, UBC, PPP5D1P, CALM3, INO80C, SRRM3, UTP3, GADD45A, TAF7, CTNNB1, TMEM242, GTF2H4, MAPRE2,
HNRNPD, TATDN3, NSL1, ID1, MMACHC, CCDC163, ZCCHC4, TNFAIP1, IFT20, ZNF529, CHD1L, TMTC3, CEP290, MTMR11, ANXA2, TMEM9, RNF19A, PLEC, GPR84, CCDC88B, NOTCH2NLC, RGS9, KAT6A, DHX8, PSMF1,
PRKCI, EIF2D, LATS1, SPATC1L, TACC1, STX18, IST1, KBTBD6, MAP3K4, CDC25C, SLC35E2A, PARL, FAM53C, TMEM248, TTC33, HES5, RABGGTA, AMOTL2, DDX23, CRTC2, SOD2, PUS10, KMT2B, SLC39A13, GFI1B,
SERPIND1, DENND2B, NSFL1C, ST6GALNAC4, DUSP1, GSG1, ATAD2, ODAD1, RFFL, MRPL1, ZNF219, CDKN1B, KDM3A, ID3, USP9X, CHRM4, ZDHHC8, USP48, CCDC59, TSC1, MRPS23, CDIPT, FRG1, MED15, RPN2,
MROH8, PLEKHM3, MRPS31, NDUFB7, EMP3, NTAN1, DDX59, AKIRIN1, CCDC90B, PKM, MBNL2, CCDC200, ZBTB45, CTCF, PRKAB2, POLDIP3, BFSP1, ZNF444, PAXBP1, ACVR1, SCAP, KMT2A, ZBTB38, MOB4, LIMK2,
FOSL2, PANK4, DISP3, HROB, GTF2H2C, COMMD2, ALDOA, MN1, TCF3, UBQLN4, LAMTOR2, ATG101, FAM3C, EMP1, WTIP, EEF2K, TMEM181, CCNI, SURF6, TOB2, TGIF1, INTS9, HMBOX1, GTF2H2C_2, ADRM1,
KCNK12, PTPN21, SNRPE, BAIAP2, ATXN2L, CPNE4, ZBTB7B, P4HTM, MT2A, COX7A2, COX16, AP3B2, SEC22B, NCBP3, PTPRM, DPP6, VIRMA, GFM1, DNMBP, KMT5B, DNAJB2, SLC24A1, UBR2, IFRD1, SEZ6L2,
ASPHD1, RMND1, DCPH1, SPTBN4, CYB5R4, SLC25A28, MRPS28, TBC1D19, SEC14L1, HRH3, RWDD1, CSRNP1, CTDP1, XKR7, USP1, CPPED1, ATXN7L2, KDSR, RPS3A, PNKD, PIH1D1, INTS1, ALDH16A1, ZFYVE1, SLC2A14,
GTF2H2, ARID1A, TSFM, ARL8B, PRPF40A, ARL6IP6, WDR97, MAF1, TFPT, PRPF31, UBB, SALL4, MRPS10, IPO4, IFT88, JRK, RPL27, IRF2BPL, COPS4, CSAD, MELTF, SLC35E2B, MRPL44, BICDL1, CITED2,
LRRD1, TBPL1, KDM6B, SMIM29, POU4F2, BARHL1, SQSTM1, HPD, GLIPR1L1, CAPS2, PHB1, SIGLEC10, R3HCC1, IQCH, AAGAB, KEAP1, SPATA12, NFKBIA, DCLRE1B, AP4B1, MRPL38, JMJD1C, METTL9, LSG1, RIMBP3C,
ZNF554, ZCCHC3, ACTR3C, TCF12, WDR11, AP3S2, CLK4, BTRC, RBL1, MRPL24, ZNF56P, ZNF655, CYP1B1, VPS35L, INTS14, ANKRD46, WDFY1, SLC35A4, APBB3, ORMDL3, DGKD, TPD52, TOR1AIP2, ECT2, DCAF10,
TNFAIP2, NUAK1, KCTD14, ZNF740, RIMBP3B, ATF3, CACNG2, WDR70, GPR6, CCZ1B, CNOT2, ATXN7, PPIF, LRRC47, ALG10B, MFAP3L, CALM2, RPL37, NOTCH2NLA, GDAP1, CFAP20, ATP5MC2, POR, TBC1D13, ATP5MJ,
KLF10, YTHDF2, ATP6V1B2, ARID2, POGLUT3, ISG20, CTNNA1, SOX6, ADGRL1, HEXD, ATCAY, SPIRE2, RPGRIP1L, FTO, MAP3K7CL, PEX13, NFAT5, RTN4, VWC2L, THAP1, RBM17, AP1G1, LRIG2, WWOX, UQCC6,
UNC80, ZNF337, TAP2, DPP9, AAMP, FTH1, FAM228B, IFT38, C16orf90, VCPIP1, C8orf44-SGK3, GBE1, PPP1R11, SPHK2, RPL18, RAG2, IFTAP, SACK1E, RARA, ARL4A, USP15, CHRNB2, SMYD3, OIP5, NUSAP1,
PPP1R13L, POLR1G, GINM1, RUNDC3A, SERPINB8, KRT8, HINT3, TTC21B, TEX9, TMEM127, SF3B6, AVPI1, AMN1, HES1, TOR1AIP1, N4BP2, ESCO1, BCAS4, AHCYL2, SS18L1, PSMA7, ITPKC, COQ8B, SPATA1, GNG5,
DDX18, CREB3L4, ACYP2, ADM, BCAS1, RHOT2, RFX1, ATP2B4, ARK2N, SLIRP, ALKBH1, RSAD1, MKRN2OS, MKRN2, ANKRD1, GPR137, TAP1, PSMB9, IPO13, EIF3C, GNAL, CELF1, ALG10, NRSN1, POGZ,
RAB1A, SELENOM, GATB, IFT56, RIPPLY3, MAN2C1, MICOS13, HSD11B1L, BMS1, SUGT1, FAM227B, DTWD1, BOD1L1, PHLDB1, FASTKD1, F11R, DDX1, SEZ6, LRRC20, RNF103-CHMP3, RMND5A, PRDM11, KMT2C, ZER1, HTR1A,
WTAP, TACC2, SEC13, SMIM14, GPANK1, C1orf159, BHLHE40, RBM28, GFUS, POFUT3, HUS1, BRF2, ATL1, ING3, BAHCC1, CCNC, TEKT2, NOL7, ADPRS, MAML2, GABPB2, RNF168, RHBDF1, MAPK1IP1L, C2CD5,
SH2B1, RIC8B, TSEN54, CASKIN2, ZNF749, ENAH, SLC33A1, TMIGD3, SLC25A40, DBF4, DRC8, VTA1, NMBR, OR7C1, CIPC, AFF1, SACM1L, PHF13, OMA1, NOL3, FNTA, DAB1, POLR3B, UBE2B, MTRF1,
CDKL3, SDE2, BCL9, PPP1R3E, INTS12, GSTCD, RDX, KMT2E, FOS, NUP54, DESI2, SAR1B, SH3RF1, HS1BP3, RAB30, NDUFS3, KBTBD4, HEXIM1, INAFM2, HMGB1, KIFBP, ZNF764, SMG6, CIAO1, EIF4A2,
ARHGEF12, NAB1, MIDEAS, MAP2K3, MPG, USP37, CNOT9, MEMO1, DGKZ, TNRC6B, ZNF335, MTHFD1L, FBXO11, CDK12, UCHL5, SMAD7, RO60, TMEM222, GALK2, SMARCAL1, DTWD2, MIOS, YWHAE, BACH1, OTUD7B,
FBXO31, ZNF668, C6orf89, ROCK2, GNAI2, CIC, USP32, USPL1, SLC35B4, NBPF1, OLFM2, LSM5, LRRC59, PPIB, LRPPRC, TMED10, ARL6IP1, HECTD1, CYP20A1, COPS2, EXOC3L1, ZNF384, SRCAP, LOC730183, IRF9,
RAD54L2, NECAP2, DAXX, UBE2J1, SCARF1, RILP, OGT, ZNF140, PDE1C, PSMA1, ZNF331, MARS1, ARHGAP9, HOXC10, HES3, SCRIB, NCOA3, ETHE1, RTTN, MDM4, PSMD9, PTTG1IP, DUSP5, NFXL1, JAK2,
C11orf58, NOXA1, CABP7, TAB1, MITD1, LY6G5B, GNPNAT1, CSNK2B, TMEM41A, PARP2, PSMD11, PMPCB, ARL14EP, TANK, PPP2R5B, PNPLA6, YJU2, FSTL4, PUM2, LATS2, CRIP1, ZBTB40, SYMPK, FOXA3, GNB2,
B3GALNT2, ADNP, SMIM12, PDLIM2, STX16, SVOP, TMEM167B, SLC7A5, CCNL1, NCOA7, CDC73, RXFP3, RNF141, PRDX1, POLR3E, GSTP1, ADPGK, PARK7, TPM4, SLX9, HSPE1-MOB4, HSPE1, HSPD1, NDUFAF1, EIF3F,
NDUFC2-KCTD14, NDUFC2, VIPAS39, BCAR1, AHSA1, DHX16, TFEB, SORBS3, RBSN, SH3BP4, VRK1, RFX7, GADD45B, PDE11A, NKIRAS1, CD2BP2, SCAF11, PRR14, GTF2IRD2B, TSC2, NTHL1, DSTN, DGAT2, INVS, ERP44,
CMPK1, PRICKLE4, FRS3, INTS5, ZNF567, SMG8, DPP8, ZKSCAN2, LAMC1, PTPN6, KLF4, ZFYVE19, DNAJC17, RTF2, KDM5C, PES1, CRBN, INKA2, AAAS, THYN1, ACAD8, EPC1, ZNF446, NCLN, TACO1,
NOTCH2NLB, EIF1AD, BANF1, ASXL1, NOLC1, FAM184A, TOP3B, CEP120, FERMT2, FNIP2, TOX4, RBM45, RAB2B, LNPEP, DNM2, MYLK4, XTBD1, RUVBL1, MYL12B, ZNF185, DDX20, PSMD3, NUDT15, THRAP3, MAP2K1,
ANKAR, DMAP1, ATG9B, ABCB8, WNK1, LDHD, PHF14, F2RL1, ZNF343, METTL3, NUDT13, MCM7, AP4M1, CLUH, AQR, CDK8, CD63, ATAD2B, PEX14, DFFA, ACOT7, SCG3, PNISR, GCLM, ADAM17,
CCDC77, USP25, ZNF839, MRPL40, HIRA, PPP1R12C, PPIP5K2, GIN1, LIMS1, PTH2R, EIF1B, CARD19, ADK, PCBP1, XKR4, ZNF786, RBM19, TES, OCIAD2, MDM2, CALHM3, KLHL20, KIF1B, GCK, DUSP6,
ZFAND6, UBXN4, NOTCH2, RAP1B, MRPS24, RHBDD2, RRP15, REXO4, CDK5RAP1, ADAMTS13, NPIPB9, MFSD12, PSPH, CCT6A, NCEH1, UHRF1, PLAU, TMEM43, RABL2B, CHCHD4, MAP7D1, ITGBL1, C11orf86, TUBGCP3, DPH7

Factor: SMARCC1 (SWI/SNF related BAF chromatin remodeling complex subunit C1)
